Organism: Homo sapiens
Source: KEA3, PhosphoSitePlus 2021 library
Content: substrates from PhosphoSitePlus

Substrates (2):
MLKL, AKT1

Kinase: TYRO3 (TYRO3 protein tyrosine kinase)
